GO term: cis-Golgi network
Species: Xenopus laevis
Database: Gene Ontology annotations
Description: The network of interconnected tubular and cisternal structures located at the convex side of the Golgi apparatus, which abuts the endoplasmic reticulum.
Identifier: GO:0005801
Synonyms: cis Golgi network
Parent terms: is a intracellular membrane-bounded organelle; part of Golgi apparatus
Child terms with annotated genes: cis-Golgi network membrane (1)
Aspect: cellular component
Evidence codes: IEA electronic annotation; ISS sequence or structural similarity

Genes annotated directly (2):
- azin2.S (antizyme inhibitor 2 S homeolog): located in, ISS
- rab3gap1.L (RAB3 GTPase activating protein catalytic subunit 1 L homeolog): located in, ISS

Genes annotated directly: located in, IEA (5):
cog3.L, cog3.S, golga2.S, gosr1.L, gosr1.S

Further genes annotated to more specific terms (1):
- tmem79.L (transmembrane protein 79 L homeolog)
